Gene list: Migraine
Species: Homo sapiens
Database: Enrichr library PheWeb 2019
Set type: genes mapped to variants associated with a trait
Resource: http://pheweb.sph.umich.edu/

Genes (30):
- ANKRD13B (ankyrin repeat domain 13B)
- C4orf33 (chromosome 4 open reading frame 33)
- CACNA1A (calcium voltage-gated channel subunit alpha1 A)
- CNPY1 (canopy FGF signaling regulator 1)
- COG2 (component of oligomeric golgi complex 2)
- COQ4 (coenzyme Q4)
- CORO6 (coronin 6)
- CSMD1 (CUB and Sushi multiple domains 1)
- DMAC1 (distal membrane arm assembly component 1)
- DOCK10 (dedicator of cytokinesis 10)
- EFCAB5 (EF-hand calcium binding domain 5)
- EPHA4 (EPH receptor A4)
- MAP1LC3C (microtubule associated protein 1 light chain 3 gamma)
- MAP6 (microtubule associated protein 6)
- MOSMO (modulator of smoothened)
- NAALADL2 (N-acetylated alpha-linked acidic dipeptidase like 2)
- NCAM1 (neural cell adhesion molecule 1)
- NRG1 (neuregulin 1)
- NSRP1 (nuclear speckle splicing regulatory protein 1)
- PCSK5 (proprotein convertase subtilisin/kexin type 5)
- PGBD5 (piggyBac transposable element derived 5)
- RAPGEF4 (Rap guanine nucleotide exchange factor 4)
- SOX11 (SRY-box transcription factor 11)
- SSH2 (slingshot protein phosphatase 2)
- ST3GAL1 (ST3 beta-galactoside alpha-2,3-sialyltransferase 1)
- TENM3 (teneurin transmembrane protein 3)
- TRPM3 (transient receptor potential cation channel subfamily M member 3)
- TRUB2 (TruB pseudouridine synthase family member 2)
- URM1 (ubiquitin related modifier 1)
- VRK1 (VRK serine/threonine kinase 1)
